# MP_ABNORMAL_VIBRISSA_NUMBER

Organism: Mus musculus
Source: MSigDB 2026.2.Mm, Mammalian Phenotype Ontology

any anomaly in the number of the stiff hairs projecting from the face around the nose of most mammals which act as touch receptors

Members (8):
- Bmp7 (bone morphogenetic protein 7)
- Eda (ectodysplasin-A)
- Edar (ectodysplasin-A receptor)
- Fgfr2 (fibroblast growth factor receptor 2)
- Foxc1 (forkhead box C1)
- Gli3 (GLI-Kruppel family member GLI3)
- Hr (Hr, lysine demethylase and nuclear receptor corepressor)
- Sox18 (SRY (sex determining region Y)-box 18)

Exact source: MP:0009003
